alpha,beta-Methylene ATP
Homo sapiens, DSigDB

Evidence: ChEMBL activity

Targets (1):
- EHMT2 (euchromatic histone lysine methyltransferase 2): Potency 12589.3 nM
